Organism: Homo sapiens
Source: miEAA, NPInter precursor

microRNAs (2):
hsa-mir-148a hsa-mir-148b

microRNA set: ZRANB2-AS1
